monocyte
Homo sapiens, Harmonizome dataset TISSUES Text-mining Tissue Protein Expression Evidence Scores

A mononuclear phagocytic leukocyte, 13 to 25 mm in diameter, with an ovoid or kidney-shaped nucleus, containing lacy, linear chromatin and abundant gray-blue cytoplasm filled with fine reddish and azurophilic granules. Formed in the bone marrow from promonocytes, monocytes are transported to tissues such as the lung and liver, where they develop into macrophages. (BRENDA Tissue and Enzyme Source Ontology, BTO_0000876)

Set type: tissue
Association: protein-tissue associations from automated text-mining of biomedical literature
Measurement: association by text-mining

Genes (3102):
TNF, CCL2, IL1B, CSF2, CD4, ITGAM, ICAM1, CCR2, CD86, TLR4, F3, IL6, CD83, CD80, VCAM1, CCL3, TLR2, CD40, IL10, CD68, CCR5, FCGR1A, IL1A, CXCL8, IL2,
IL4, CCL13, CD40LG, CD163, CD36, CXCL10, IFNA1, SCARB2, CD34, SCARB1, CRP, ITGAL, SELP, SELE, EDA, CSF1R, CD19, CCR1, MPO, C5AR1, TGFB1, CX3CR1, MMP9, APOE, CCL8,
CD33, IL3, CCL5, CD14, FN1, S100A9, NCAM1, ACP3, LYZ, ITGA4, CD209, CSF1, NFKBIA, CR1, CCL4, SELL, CCR7, CARD17P, IL1RN, HLA-C, TREM1, MRC1, CD79A, ALB, TLR7,
MYD88, CD276, TLR3, CD69, DECR1, JUN, STAT1, IL2RA, HLA-DRB1, CCR3, PLG, FUT4, TFRC, FCGR2A, CXCR2, CCL22, CCL7, TLR9, TNFRSF1A, PTGS2, CD1C, PPARG, HLA-B, MIF, CXCL9,
HMGB1, B3GAT1, CD58, CX3CL1, INS, ITGB2, ELANE, GJB6, TLR8, TLR1, FCER2, CXCR1, SELPLG, LTF, CCL18, ICAM3, CXCL12, ANXA5, CXCL1, IL13, STAT3, LDLR, TNFSF11, AKT1, CD44,
SOD2, S100A8, CD38, ITGAX, CAT, LBP, LTA, FPR2, ITGA2B, F7, CCL4L2, ABCA1, HBA1, CCL19, CCL4L1, CXCR3, TNFRSF1B, PLAU, HBA2, NLRP3, CCL17, CCL15, FOXP3, PRTN3, HMOX1,
CTSG, CCL20, NELFCD, MMP1, CTSK, VEGFA, NFATC1, HP, LY96, HLA-A, CEACAM8, PTPRC, HPR, SYK, IDO1, ALPL, ALPG, ALPP, SEBOX, ALOX5, FCGR3A, CD1B, TLR5, TIMP1, PF4,
REL, PIGA, CD5, TYROBP, B2M, OLR1, CD63, IFNB1, NOD2, SIRPA, SERPINB2, TFPI, THBD, MAPK8, MMP2, CD55, ESAM, HSPA4, TRAF6, SRC, FCGR2B, BCKDHA, LMNA, PLA2G1B, TLR6,
CCL23, TF, CASP3, SPI1, MAPK14, SPP1, FLT3, CXCL5, INSR, P2RX7, IRAK3, AZU1, JAK2, FASLG, CADM1, CSF3, ACE, IRAK1, FOS, CCL21, TNFRSF11B, IL15, IFNG, CLEC7A, MEFV,
MON2, NOS2, CD47, CCR6, ERVW-1, ACOT1, PPARA, IL18, IL12B, RELB, CD59, FTH1, SERPINC1, APOB, FTL, ITGA5, TNFSF13B, FCN1, PDGFB, RETN, F2, CXCL2, PPBP, CD93, VWF,
ITGB3, S100A12, CTLA4, SERPINB1, CXCL11, APOA1, NOS3, THY1, SERPINE1, ABCG1, F2R, SIGLEC7, CAMP, TSPO, CCL3L1, TNFSF10, CALCR, CD52, ICAM2, FLT1, HLA-G, VDR, HCK, HSPD1, CCR8,
PDE4A, IL17A, LPA, SPG7, TAT, CSF2RA, LAMP1, NR3C1, STAT6, GUSB, ARG1, AGER, CTSB, LGALS3, SPN, RELA, LEP, FPR1, PRF1, FGR, CD9, EGR1, HAVCR1, APOH, BTK,
SERPINA1, PLAUR, LYN, LAMP3, CCL1, IRF1, MAPK3, CXCL16, IL34, CD7, SOCS3, AIF1, CD1D, BSG, ADAM17, MNDA, FGF2, PLAT, PTGS1, CD48, IRF3, CTSS, IRAK4, OSTC, IL23A,
IL10RA, C3, TXN, GP1BA, MAFB, PLA2G4A, MIR146A, POMC, OAT, PDGFRB, TNFSF9, CD2, SLC25A30, PCLAF, GBA1, PCDH8, CHIT1, CCL11, LILRB1, GZMB, TAC1, MMP12, MMP3, RAC3, PLA2G7,
CD74, CXCR4, RAC1, FPR3, GOT2, CD81, IL7R, NFAT5, ACTG1, IL16, IGF1, LAIR1, MERTK, CXCL6, PDE4B, SAA1, ADGRE5, IL5, IL32, CFI, LILRP1, PTPN11, OSM, CTSD, CLEC4C,
IRF7, HLA-E, IL7, APOBR, IKBKB, ACTB, ANXA1, CD46, HBEGF, ZC3H12A, FCN2, IFNA2, C3AR1, RGMA, IFNAR2, BPI, HDAC11, CASP8, PARP1, F10, CCNT1, GMPS, EPX, CCL16, CD27,
IFNGR1, RIGI, MBTPS1, F8, PGF, CREB1, LPL, MGAT4C, ITGAE, GOT1, JAK1, THPO, IL20RB, PTPN3, C1S, TIRAP, KDR, TADA1, HAMP, PTAFR, IRF5, ADA, KITLG, ITGAD, PCNA,
SIGLEC9, ANPEP, TGFB2, SIGLEC14, CXCL14, CLEC5A, PROCR, CD22, CD53, KNG1, RPS19, AFF2, TBX21, ADGRE1, CIITA, MST1R, PROS1, PON2, NOD1, COX5A, PROM1, SCARF1, CXCL13, C1R, ANXA2,
THBS1, LCA10, ROMO1, CDH5, DCT, MLANA, CSN1S1, CCL24, TYK2, HMGCR, HDAC7, CCN2, CD200R1, NPS, KAT5, PSMA7, SOCS1, GPX1, CCL14, IL1R1, CSF3R, GATA2, LTB4R, MAF, MBP,
SCG2, PPIA, TP53, PMEL, DNTT, EDN1, LY75, MX1, ALOX15, CD28, OSCAR, CEBPE, CALCA, TIMP2, IL6R, PTGDS, PTPN12, MMP7, CXCR6, CALM1, CYBA, EML1, PGM1, LOX, NAMPT,
CALM3, CALM2, GPX4, NT5E, DCSTAMP, FCER1A, ANGPT2, IL20RA, BAX, CXCL3, RNASEH2A, GPX5, CFP, LCK, PTPRD, IL19, DPP4, HLA-DRB4, CYGB, LILRB2, F13A1, NFKBIB, DNAH8, KLRB1, GAPDH,
IFNAR1, GP9, CYP27B1, IL27, MMP14, LILRB4, CD180, PVR, SIGLEC1, TRPM3, ADGRE3, ITGA2, TSLP, CD6, CAV1, KLRK1, SAMHD1, CD8B, MIR223, BCL2L1, ALCAM, LIM2, MBL2, ADGRE2, INPP5D,
CFH, APOBEC3G, CD24, TACR1, NOX4, TNFRSF6B, PON1, CALR, HRH2, MOG, GLB1, LGALS9, IRF8, PTH, CPM, F12, CD300A, CYBB, FSCN1, PXN, FCN3, MYB, SLC11A1, CD244, CP,
RHCE, TNFSF4, TCHH, CHI3L1, CD226, HSP90AA1, NBPF10, SLPI, SOAT1, FCER1G, SP1, HIF1A, PTGER4, LEPR, CEL, ZBTB46, LAIR2, STAT2, PLA2G2A, VIPR1, HDC, FER, MTOR, CD1E, APCS,
RHD, PDXK, SERPINB6, AGTR1, ATR, CA2, CDC42, CD200, VIP, CYSLTR1, TET2, BGLAP, AIRE, NR1H3, RAC2, IFNA17, SLAMF1, C1QBP, CD151, MYC, VIL1, BST2, CD1A, MARCHF1, IRAK2,
NBPF8, CDK9, WAS, LILRA2, CLEC4A, CD37, WDR76, SEMA7A, CACNA2D4, SDC2, TREM2, KRAS, HSPA1A, NCR1, CDKN1A, GNLY, TPT1, CMKLR1, FABP4, FGF1, IFNA21, OCLN, ANGPT1, SOS1, H3-7,
JAK3, DYSF, CD274, DUOX1, H3-3B, H3-3A, NSL1, IFIT3, MGAM, TNFRSF12A, RARS1, SMAD2, UBAP1, CD300LF, PLA2G10, SERP1, F5, XCR1, NAAA, NFE2L2, LCN2, ASAP2, QPCT, MSR1, IL1R2,
NLRP1, ERBB2, TJP1, ACAT1, CASP9, IL22RA1, IFNL1, HLA-DPB1, IL4R, IFI16, GGT1, PDE4D, GZMA, ADRB2, MMP8, WT1, LRRC23, AAAS, RARRES2, ISG20, NOMO1, EGR2, DUOX2, HDAC9, NGF,
ATG16L1, KLRC1, IRF4, LITAF, CARTPT, SIRT1, FSCN3, VSTM1, CISH, HRH4, RGS1, CD302, SDC4, TNFRSF8, HLA-DMA, GFI1, PTGDR2, TNFRSF14, ADAM10, CTSA, REN, BMP7, PPP1R14A, DNM1, MMP13,
KLRD1, IL22, FSCN2, PSMC6, ANTXR1, PHB2, ACKR3, AXL, CCL26, MAGEA3, IL26, VNN2, SAG, MMP25, STAB1, COG2, ANG, SAA2, CDH1, LILRA1, PSMB10, STAT4, LTC4S, CLEC6A, TLR10,
MICA, P2RY2, LAMP2, IL2RG, TRAC, APOBEC3A, PI3, CLEC4E, EPO, EBI3, YME1L1, CD300E, MST1, AIM2, VAV1, SMAD3, MAP2K1, XCL1, SIGLEC15, GSTA1, F11R, FCGR1CP, CD84, ENG, ADAM8,
CPN1, CNPY4, ATRN, HMGA2, MCAM, LAP3, RNASE2, SERPINF2, HRAS, KLF2, SDC1, GSTA3, MSN, GSTA4, GSTA2, PTGES, IMPDH1, HSH2D, CNPY3, VCL, LPO, P2RY6, ENO2, ZHX2, GYPA,
RBP3, MAEA, MAPK1, NR3C2, CEBPB, HSPA8, EGFR, TNFAIP3, ART4, IL13RA1, MPL, TIMP3, TNC, IFIT2, HPX, CST3, IL11, IL31, CD207, PILRA, SIL1, MUC1, GBP1, CRH, ESR1,
LILRA5, CYSLTR2, HAVCR2, DYNLRB1, GPR84, GPBAR1, FYN, PTK2B, GAS6, SLC6A7, TRAF3IP2, GNGT1, G6PD, TAPBP, BCL2, SERPINB9, MRAP, CCR4, TGM2, CLDN5, S100B, CDA, SLC2A1, PLAA, NCF2,
HSF1, CLECL1, LTBR, ICOSLG, TRAF1, MITF, ST8SIA2, PDE6D, ISG15, RNASE3, CTSZ, MAPKAPK2, CES1, CFB, CLEC10A, LGALS1, SERPINA4, SECTM1, NRP1, MAP3K8, UNC93B1, ATG2B, TOLLIP, SPTA1, TSN,
CETP, PLD1, PLIN2, GPR4, ARL6IP5, EDNRA, PHYH, ATF2, NLRP6, ANXA4, PLCG1, CCT4, GSTM2, GPR183, TNFRSF11A, CYFIP2, S1PR1, PADI4, NCF1C, CD70, SPHK1, BST1, KLHL25, SRGN, TBXAS1,
BEND3, LY9, BMP2, NFKB1, IGBP1, CTSC, IGHV3-30, ELAVL1, FCAR, TYR, CCDC32, SERPING1, ATM, IRF9, NLRC4, HLA-DPA1, ITGB1, MAPK11, ADCY2, MAPK9, PGK1, NDUFA5, PMAIP1, HECA, ATF3,
MVK, RUNX1, VCAN, P2RY11, DLL1, PPAN-P2RY11, NOTCH1, NCF1, NECTIN2, ODC1, CNR1, P4HB, UMOD, SFTPD, STAT5A, IL22RA2, PAEP, SLC3A2, PADI2, HSP90B1, CMA1, ADORA3, NEU2, GFAP, PSMB8,
PDGFC, NPTN, QPCTL, ENO1, TYMP, LILRA3, NGFR, PRNP, TMSB4X, RSAD2, IL12RB1, HRG, SLC37A4, IL31RA, GATA3, HABP2, LY6E, F2RL1, DEXI, SERPINA2, PF4V1, C1QA, CRYGN, ABCB1, GRB2,
NOX1, MN1, PROC, LTA4H, C4A, GJA4, SLC9A1, CYP24A1, PDE1B, NR4A1, NPHS1, TNFRSF13C, CD8A, EIF2AK3, RIPK2, MMP10, AFP, STING1, PRL, PTPN6, LRRC8E, VIM, KLRF1, GNAQ, GC,
NLRP12, PPARD, SERPIND1, SPIB, GCA, PTGIR, NEU4, APP, PAX5, FES, ADSL, CXCR5, CMPK2, IFI44, SPARC, APOC3, ACKR1, HDAC2, BCR, IL18R1, CD72, TYRO3, LINC01565, RAG1, SIGLEC10,
MARK3, YARS1, SKAP2, PIKFYVE, LPCAT3, RIPK1, VEGFC, GCG, HRH1, BCL2A1, MMD, LAT2, LSP1, MRPS7, HBE1, CTSL, IL18BP, MADCAM1, ADGRG6, BEND5, WNT5A, LYVE1, ASXL1, CD82, TCIRG1,
MS4A7, PLCG2, RAPGEF3, RARA, XIAP, SAA4, CLEC2B, NUCLEOLIN, CCL25, EPCAM, OAS1, SST, TNFSF12, LAG3, HAS2, WARS1, NUP85, GYPC, AHSG, VENTX, TNFSF18, NR0B2, TRIM37, IRF6, SMARCA2,
SORL1, ZSCAN1, FUT7, SIGIRR, MAP2K3, CBL, ORM1, CLEC9A, TBK1, PDCD1, BMP6, OSMR, AHR, GNG11, PRDX5, CRNN, TRPC3, ANKRD49, DEFB4A, SIGLEC8, TNFRSF18, IFNA8, ADIPOR1, PROK1, CD300C,
TNFSF8, TP53I13, TNFSF14, PLTP, DEFB124, CYLD, NPM1, CAVIN2, GTPBP6, ZNF85, LTB, TICAM1, TPST1, OSBPL1A, DUSP2, OAS2, AIMP1, LAT, CXCL17, MATK, SEMA4D, PDGFA, HCAR2, PDXDC1, EDNRB,
GPNMB, GJA1, OR10A4, ADORA2A, ATG5, FCGRT, CLEC4D, NR1H4, ABL1, HMGN2, KDM6B, CREBBP, APOA2, RDH11, FOLR2, SOCS2, INO80D, MKI67, FOSL1, LGALS7, RAG2, RGS18, GPLD1, PSMD4, COPZ2,
ALOX12, HPSE, AGT, EPHX2, TNFSF15, LIPG, DDR1, CDKN2A, TFG, TFPI2, S1PR3, ADAM22, GBP5, IFI27, HAS1, CILK1, JUND, MX2, EFNB2, ATF4, CYTH1, NTN1, RBM33, CYP1A1, MYLK,
MDC1, DEFB104B, LAD1, HHLA2, MFGE8, HLA-F, HCG4P11, CD101, UBE2L6, SERPINE2, LRFN4, CARD9, GPAT3, SLC7A6, KIR2DL2, LGMN, TUBAL3, USF2, CDSN, SLAMF8, RFC2, RNASE6, SH2D1A, CD99L2, APPL1,
IRF2, LMAN1, MLX, BLM, FURIN, PLD2, CKLF, ELP6, KIR3DL1, GSN, SIRPB1, FOXP1, NDUFAB1, PLSCR1, PDGFD, RUNX2, MZF1, PDE7A, CASR, HDAC3, RHOB, PYCARD, PTPA, MIXL1, IL33,
BDNF, IRS1, EZR, AVIL, CTRL, SLC40A1, MARCO, OCSTAMP, ACP5, CCND1, PTHLH, OSTM1, RETNLB, CLCN7, NLRC5, CNR2, GSR, PTS, CSK, ATP6V0D2, SLC11A2, AP3M2, SH3BP2, SP110, FDPS,
CEBPD, STX18, GDNF, MAPT, C1QB, DDIT3, GAB2, GPR68, P2RX4, SIGLEC11, PLA2G15, RBFOX3, MAP3K7, SOST, TRIAP1, ATP6V0A1, PTPRO, TFEC, AK5, SMPD1, IBSP, ANTXR2, IFIT1, MARCKSL1, SQSTM1,
NES, DUSP1, KEAP1, RAP1A, RPS6KA5, NINJ1, ETS2, IFT122, SP7, SLC1A2, VSIG4, GADD45B, NFATC2, TH, NOS1, NAA50, PRDX1, LIPE, GLUL, VAV3, ACP2, MAG, ADCYAP1, COL1A2, DDX41,
GPR18, XBP1, RHPN1, SLC1A3, CYP2E1, DTWD2, ATP12A, FEM1A, ATP4A, ENTPD5, TAB1, AIFM1, NPC1, LRRC3, FBXO9, CERK, DKK1, FAU, ACOD1, HFE, H2AC20, H2AC18, H2AC19, TIA1, GUCY2C,
GCH1, PGM3, CHID1, CNP, CH25H, LPAL2, ATF6, TIPARP, TGFB3, IREB2, GLS2, AQP4, LILRA6, CLEC2D, GRN, PSEN1, ATP6V0A2, NFKBID, PANX1, CAMK2B, PTPN1, OPRM1, IRGM, TSHR, SYP,
RHAG, RETREG3, ESR2, FAAH, ADAM12, CYP27A1, TENT4A, NFE2, CNTF, SLC6A6, CD163L1, TRPV1, PNPLA2, GAL, DOK2, DCX, LRP5, CEACAM6, RAB21, CTSE, COL1A1, JDP2, RHOU, SPIRE1, MET,
FGFR1, NPR1, RP9, NTF3, MAP2, IGFBP3, S1PR2, FFAR4, TBC1D23, FOXO4, ITGAV, BCL2L11, ART1, GLRA1, GNG12, MARCKS, TG, VILL, GAD2, PIAS3, PLP1, JUNB, EEA1, MYBBP1A, IDE,
MAP3K5, GABARAP, SMPD2, SFTPC, SLC35G5, MED10, CD3E, IMMT, SFTPB, GALC, FLOT1, TFEB, SEMA3A, SMUG1, RAB20, KRT7, GTPBP1, WNT3A, OAF, PTH1R, SSR1, GLS, MAP4, SEH1L, ACTA1,
GP5, BECN1, IHH, ACO1, CANX, CHRNA4, M6PR, OSBPL8, BACE1, MIR4315-2, MIR4315-1, GCLC, BCL6, OLIG2, CYB561A3, GP2, VLDLR, CRYAB, MEPE, PHEX, ACE2, HOOK3, GPR55, SIGLEC16, LHCGR,
ATG7, CAMK2G, P2RY14, DLX5, ERN1, CORO1A, TIMD4, SLC48A1, MMD2, FGF23, TFE3, PDCD1LG2, KCNN4, CDK4, KRT5, ACAN, CPXM1, JMJD6, NOC4L, EPHB4, TFR2, HJV, CHN2, MARCHF3, LCAT,
FYB1, KNTC1, IPO7, P2RY12, KLF4, SNX10, NOG, PCSK1, ID2, PTBP2, CHAT, ABCA7, BDKRB1, F9, CORT, RPS6KA1, DCN, MGP, HIGD1A, HEBP1, UFM1, GRP, LGALS4, HPS1, HCAR1,
ALK, SLC9B2, SORT1, ESX1, CSTB, COLEC12, SFTPA1, OTULINL, SOD1, ADM, SGPL1, PNP, C5, RDH8, NFKBIZ, CAMKK2, LCP2, PTBP1, DES, EPOR, PKN2, UCP2, SPON2, CEP120, VEGFB,
ISOC1, ATP11A, BMP4, PRSS3, FADD, AR, CTTN, IAPP, LCE1C, MAP2K4, FGL2, SIRT2, ITGB6, DSG3, IFT70B, PAX2, FLG, TAP1, PIK3CB, MORN2, PTPRZ1, MAVS, PIAS1, CLIC1, PPIG,
MME, KRT16, HNRNPD, ATIC, EMP1, ANKH, ANGPTL4, GSK3B, HGF, RS1, RGS10, MMGT1, HIGD2A, HEXD, ABHD12, MB, IL17RC, CHIA, CAST, NCEH1, PTGES2, CNTN5, PTEN, CIMIP1, NAGLU,
AKR1B1, CTSO, SLC29A3, TBXA2R, GPI, H2BC7, H2BC4, TMEM176B, NPY, ZNF175, BTLA, DOCK5, COL18A1, GRM5, LRRK2, STX11, CCN1, BNIP3, ICAM5, TRPM2, NIT1, LIPA, AOAH, IFIH1, NF1,
ACHE, CYP1B1, OR1L1, UNC13D, SPINK5, CA4, KCNJ2, CALB1, KRT14, PALLD, BGN, RAE1, SCN10A, AOC3, SLC7A11, KMO, CPD, CHGA, HTRA1, SNX5, LTBP3, CSF2RB, ATP6V1A, PLA2G6, EIF4EBP1,
BMPR2, SREBF1, CARHSP1, TAB3, LCN9, P2RX2, APLNR, SMAD7, ABHD6, DEFB123, SIK3, HAAO, PTGES3, RTN4, GNA11, MC3R, ASS1, MAP2K2, BEAN1, FTSJ1, IL17RA, HNRNPL, GNA15, STAP1, DNM2,
IL27RA, PRKN, CFTR, TRIO, OSBPL3, CLEC4M, SLC39A4, CAV2, PVALB, SLC15A3, STAB2, P2RX1, CMKLR2, FLT4, A2M, TANK, ZFP36L2, USP18, TRAF3, ARRB2, IL21, ADAM9, PDIA3, DDOST, DEFB114,
ACO2, DEFB106B, GAB3, TMEM126A, PON3, CYP2B6, RAB40C, MSRA, AKAP17A, SLC7A2, TMEM64, BCS1L, HOXB8, PLA2G2D, DUSP4, ORAI1, LANCL2, SCGB1A1, NRG1, NTF4, NAPSA, HVCN1, GAP43, MPEG1, RPS6KB1,
DPP7, KLRA1P, TAF8, NMB, SOD3, STEAP4, GLRX, GOLM2, CTSH, BCL3, PDLIM7, RNF31, ZSCAN10, TRPM1, SERPINA5, DEF6, SLC1A1, MLLT1, ADO, TGFBR2, NPC2, CLU, ST6GALNAC4, SFRP1, FASN,
OLIG1, AKAP5, LRP6, GPR162, CLEC3A, STARD4, PENK, SH3GL2, GPR17, ARSA, CDK5, P2RX3, ANAPC16, ANXA7, ARL6IP4, STUB1, CLPB, IDUA, PKM, RBX1, FGFR3, RAPGEF1, TGFBR1, ADNP, NOX3,
LRPAP1, CCL27, MMP11, LPXN, PSEN2, EIF3CL, PELI1, NCAN, PLIN3, PLA2G2E, GAD1, ITGB7, FGF7, C1QC, LUM, GYPE, HEXA, MAGEB18, GPR63, ABCD1, PRAMEF10, ARRB1, ADAMTS4, CNST, POLDIP3,
PDGFRA, NID1, LIFR, GRIN2B, ABCA5, DHDH, LPCAT2, MRPL13, ITGA6, TICAM2, ITGB8, TAB2, H2BC26, H2BC18, ARHGEF5, S1PR5, H2BC9, KCNA5, RIPK3, H2BC5, PLEC, TRPV4, FDFT1, WAPL, HNRNPM,
TARDBP, ZBP1, HPGDS, ARL14, CASP7, SLC37A2, H2BC1, STXBP2, HTRA2, CLEC4F, ATP6AP1, TRAF5, RAB30, ABCA6, CLTA, REV1, PDYN, KRT20, IGFBP5, ZFP36L1, PKD2L1, ELOVL4, SRR, NMBR, SYT7,
ST6GALNAC3, NAB2, PSMA5, SWAP70, DOK3, SPIC, RGS2, SIRT6, CHUK, SDF4, PSG9, KREMEN2, EMP3, CALD1, LENG9, DVL2, PSTPIP2, EDN3, DEFB103B, DEFB1, ARHGAP27, ENDOU, SHKBP1, NLRX1, KDM8,
GPR15, SMOX, DCLK3, NET1, GALP, PSG6, DGKQ, GTPBP2, LGTN, IARS1, DEFB103A, ADRB1, SCN8A, SLC5A3, HSPB1, BLNK, ATP5F1E, MAF1, HERC4, NOTCH2, PRCP, DNAJC7, VAMP3, AMBP, VCP,
RHO, RICTOR, PPIC, CBLIF, ERP29, LTBP2, CDH2, PPP3R1, AKT2, NOTCH2NLA, SOX9, FSHR, SYF2, CLN3, CD5L, RBM14, HAND1, CRIP1, MYDGF, MMP24, DCAF7, ZC3H7A, HDAC8, THNSL2, RBPJ,
ASAP1, DGKD, BCAR1, FRZB, ZFAND5, PCTP, MRC2, SGMS2, SHPK, APEH, PDCD5, LATS1, ATG9A, LRG1, FLNA, TGM1, ABCG4, ENDOG, TSPAN14, STIP1, EIF3C, PML, PTX3, MSX2, SLC7A7,
GBP4, NT5C, INPPL1, STAP2, HDAC6, C1QTNF6, SREBF2, KLHL27, PILRB, SUCLG2, ABCC1, DUSP8, MEST, CDC42EP5, SMNDC1, SOX2, SLC6A4, GADD45A, PPT1, GDF15, RAB5A, MAN2B1, ADAMTS5, APOD, HEPH,
UPF2, TRIM13, NAGPA, EFNB1, ABCA3, IGF2R, B4GALNT2, E2F5, SARM1, COL23A1, CDKN2D, TRPV2, RB1, CYP7A1, COMP, PKLR, RBM4, SDHB, KLK3, ASAH1, CTF1, GPR85, BIRC5, C5AR2, HSPA5,
CENPV, SIK1, IVL, SMTN, PPARGC1B, DEFB126, PRSS33, XKR9, PLEKHO1, MAP3K11, PLIN1, BMPR1A, EFEMP1, BTN2A2, KIF1C, UACA, ABCD3, PIK3CG, BCHE, ITGB4, CALB2, SPON1, MGARP, DZIP3, NAPSB,
FKBP7, FKBP9, SCARA5, NBPF12, CDON, RAB37, RAB33A, HYLS1, RPL7P32, RPL26, HPD, PRKDC, ERMN, ASL, SORD, PTK2, LAPTM5, FKBP6, PPCDC, IL36G, FXR1, SERPINH1, ALPK1, ITFG2, PLA2G5,
LTBP1, CDR1, DUSP6, STARD10, ATP10D, FKBP3, CCND3, PIEZO1, ATOX1, S100A4, TWIST1, TAGAP, RHBDD3, CSE1L, ENTPD1, ABCG5, PDPN, SLC7A4, DDX60, IGFBP1, DRG1, IL33R, IFNA4, RASSF6, PLEK,
LIX1, MCRIP2, TRPV5, CST4, SCD, SDHAF2, POU2AF1, GPR135, GJB1, CALCRL, DUT, PLA2G4C, GLYCAM1, FHIT, ASGR1, DGKA, HTR2B, LARP7, GCAT, KYNU, SLC25A16, PTPRE, TRADD, PSMA6, CCKBR,
GPT, GZMH, PLD4, CAPSL, ALDH3A1, FKBP10, SH3BP5, G6PC2, EXO5, CCRL2, GPX2, HLA-DQB2, CLN6, IDH2, PIK3C3, PDPR, UBE2H, SLC30A1, FUS, NIPBL, TBC1D25, DTYMK, ETS1, OXCT2, PLSCR4,
ANK1, RAMP1, ZNF384, SLC5A7, MDK, AXIN1, TRIM5, ELF3, TWSG1, CARD6, RPAP2, SIRT5, MPZ, COL25A1, ATP6V0D1, ANXA2R, PDP1, NAA11, SLA, TUBA1A, PGR, PANX2, MREG, NEK8, KCTD9,
EEF1A2, PLVAP, UBE2K, SLFN13, CDK2, KCNA1, SLAMF9, IGFBP4, THOC5, MAN1A2, GASK1B, GLMP, MED31, FKBP2, DFFB, CYP1A2, CYB561, ASGR2, CSRP2, ASIC1, RBP1, NKRF, ALOX15B, SLC17A9, TMEM123,
CBX5, EBF2, BIRC2, DMD, MAP1B, TMBIM6, CACNB3, BTN2A1, BCAN, EGFL6, GPR32, NAGA, ADAMTS3, NAIP, TP63, C11orf21, CD247, SELENOW, HADH, TMEM131, HOXA1, METTL14, RACK1, PAK1, UBA3,
ZNF335, KRT10, RNF185, PRP4K, OXCT1, DEFB127, CLPP, SKA3, TLK1, GFER, UTY, KLF10, IKBKE, MRPL1, UCP1, RNASEL, DICER1, SLC25A20, OSBP, ZNF699, EEF2, ICAM4, PPIB, TXNIP, ANKRD23,
PKN1, PLSCR3, FABP5, RAB12, GAS1, KCNN3, SLC4A1AP, SSTR2, RGS12, ALYREF, CPAMD8, ECE1, RXFP2, SLC22A7, CLC, STK4, RAB32, GRIK1, ANGPTL2, PSTK, CA10, TSC22D3, FLYWCH1, ELOVL6, CCN3,
YKT6, MPV17, RIMS3, AK7, CLEC11A, IRS2, KCNAB3, GJC2, RNASE1, KDM5D, MAP4K5, DUSP16, SELENOS, EBAG9, SLC1A5, GRK2, STAT5B, SLC17A7, PRKD3, CSPG4, PTPRJ, JAG1, RDX, FOXO1, PRDX6,
SSTR5, PLK4, PITPNM3, NSFL1C, IL18RAP, GALNS, SMURF1, MAP3K13, CHST7, RBP4, CORIN, CNOT2, WNT10B, APOC2, TAF12, HSPA14, HDAC1, CLDN18, PTN, ALDH3B1, NQO1, RHOF, XRCC6, MARCHF8, BIRC3,
RAB27A, IGF2, CA13, DNASE1L3, PFN1, PAOX, MBNL3, KRT31, SFRP2, APOBEC1, ECSIT, ARHGDIA, KRT18, MIB1, PDC, AQR, HIVEP3, ABCG8, NTS, BAG6, HSPA12A, PLXNB1, TNFRSF9, PPP2R2D, NONO,
SNX17, GUK1, LPAR6, IGKC, PYGB, CDNF, PYGO2, SULT2B1, PYGL, BMP5, MUL1, FBXL20, CASP4, NPPA, DUSP5, GRIA4, TBX1, PYGM, LDHD, ABCA2, ATP6V1C1, SSTR1, MMP19, CDR2, TAC4,
TREML4, AEBP1, OGN, MIR21, MMP28, ASPRV1, PKNOX1, KLF13, SCAF11, MTSS1, COL26A1, NR1I2, VASH1, TRIM22, MC1R, RCSD1, ABCB11, OCM, FLVCR1, ZNF185, PSTPIP1, DEFB105B, SNCA, HK1, SLC44A1,
FYCO1, KCNA3, ALDH1A2, VASP, SLC29A2, GCLM, DCAF13, GLI2, PARP14, CRKL, NQO2, TRAIP, NEFH, MECOM, RGS8, FHL2, PSAP, LIMD1, MDM2, ZNF446, SPATA21, NLRP2, TCERG1L, MCM8, PTPN2,
ST6GALNAC5, ATP7A, XPA, MAOB, CTSF, STC1, MAOA, DHX33, GHRL, SQLE, PRKCH, MUC5B, MTX3, DPAGT1, SLFN5, MAP1LC3A, ADCY9, THRA, SLC38A1, TMEM200C, NME3, TMEM200A, SLC7A13, FGD6, AKNA,
NDUFB11, ST8SIA6, TMEM26, BAG4, ACSL1, ZFP36, OASL, HSP90AB1, OVGP1, TSPAN32, FST, RAB5C, HSPE1, GCSH, SFTPA2, HSPA4L, MGMT, CRB1, RGN, CSTA, BCL11B, PYHIN1, PGLYRP1, NDUFS4, MAP1LC3B,
FAT1, MCOLN2, PKIB, OCM2, CYBRD1, HIVEP2, NFKBIE, C9orf72, BBOX1, GMFB, APOC1, DMBT1, GRM2, RPTN, HSD11B1, HSD11B2, ENGASE, SBK1, GPR176, NCOR1, KCNAB2, WTIP, DNASE2, MBD2, STK33,
NSDHL, SLC39A1, SLC18A2, CNN3, STAR, ARPP21, RPL13A, MKNK1, FGFR2, TMPRSS6, MTCH2, KCNJ10, HYOU1, IKBKG, ADAM15, PFN2, MARK2, HPS4, BMP3, DNASE1L1, IL36R, YY1, ASCC2, PFN4, CCR10,
RCOR2, SNTB1, MAP3K7CL, HNF4A, SLC10A1, SYN1, CIAO2A, TNS1, CFD, TNR, PNMA2, YWHAQ, THOP1, ARF6, MAST3, CUL4B, UNK, XPO1, ZNF345, NKAIN2, NRAS, UQCRQ, EIF2S1, CDKN1B, PIP5K1C,
FXYD1, PLXNA1, CRTAM, NEGR1, INTS8, GBP2, DENR, ATP6V0C, TMEM11, CLEC2A, KLK15, BRWD1, MKKS, PDCD4, RUNX3, TIE1, HSD3B1, CTRC, IGKV1-17, PPIF, STX2, ADGRF5, UGT8, PIK3CD, SRGAP2,
DNAJB1, COX7C, HDLBP, HYAL3, PLEKHG2, LGALS3BP, NME4, ENTPD2, PROK2, CASP2, IL36B, NR1H2, LCT, BANF1, CYP2F1, RCN1, YDJC, ARL8B, SLC14A1, STEAP3, EFNA2, CST5, ADAM19, PREP, SMAD4,
PSMD14, ANXA3, FLII, KL, TRNAU1AP, RLBP1, PLXND1, MYOD1, RTN4R, POR, WDFY3, ADRM1, PTMS, ALDH2, CHRDL2, GPRIN3, TAL1, NFIL3, UNG, RAB33B, SELENOK, NPSR1, ADCY8, SLC4A2, GPSM1,
GLP1R, ADIPOR2, CPT1A, RAB8A, SPHAR, SDHD, VPS11, TIMP4, HPGD, NPPC, VTI1B, MAP3K12, ITIH2, A1BG, MMP15, GSS, SAMD8, ENPP1, TACR2, USF1, CER1, TIPE2, TSPAN5, RAPGEF6, CLN5,
PADI3, TTR, DAAM1, CALML3, LMCD1, FBLL1, FFAR1, CRTAP, UNC5B, RECK, RNF19B, IFNE, TTL, ADGRV1, MYOG, ARHGEF2, HYI, TXNDC9, MAN2C1, TPM4, CRHR1, TFAM, SHARPIN, CST7, CLIC4,
MC4R, TMSB10, ARAP2, PDE4DIP, ZFPM1, RAB9A, LIPC, PNN, CLCA1, ATP2C1, GRIA1, SLC45A2, FKBP5, TREX1, RAB1B, LRP4, LRRC17, TOB2, SRSF1, TRIP6, ABCA4, AKAP10, THBS2, SLC38A5, CYP20A1,
UTS2, SEMA4A, AMBN, SPTLC2, TRAF2, POU4F1, TUSC2, KRT8, NGLY1, CBS, HTT, RGS19, MMS19, DOCK1, TCF3, ZNF83, GNAI3, CACNA1H, METRNL, DYRK1A, UNC50, TGM4, NANP, GPX6, XKR8,
NME2, TUT4, SMAD5, CSN3, IGFBP2, APBA3, CD3D, GPT2, TNFRSF19, PIK3IP1, PRODH, BBC3, USP6, NAPEPLD, ATG12, STX1A, SLURP1, EPHA3, NOL9, MECP2, LALBA, MS4A1, GPX8, COPS5, PCYT1A,
USE1, GLA, FBXO21, POSTN, HEY1, CIRBP, SHH, BATF3, IL10RB, MYO9B, ITIH1, GJB4, KLK1, PTGDR, LYNX1, GLYATL1, DCAF1, ORC1, CPS1, SRXN1, PPP3CA, RGCC, HHAT, DDN, SFRP4,
DLG4, LECT2, ANKRD28, INSL3, ERF, MNS1, ABCC4, UBR1, SNX1, SNX8, PABPC4, SCN4B, IL17RB, TRPM7, MMP16, C8orf48, ACKR5, NOTCH4, VAMP7, MMP26, DNASE1, UGDH, P2RY13, BMX, NOCT,
BATF, GPX3, CEACAM1, IL12A, PDZD2, TLN1, TSPAN3, IFNA6, ARG2, CHRFAM7A, IDI1, MGAT5, MICAL2, PSME3, FCRLB, MAP4K4, EIF2A, CPB1, MBTPS2, EREG, BACH2, TERT, FUT2, SP3, CNOT3,
EDIL3, GJD2, BTF3, COL4A3, TRANK1, GIT2, EPHA4, UCN, ARAP3, TRIM38, MOBP, PBK, ZNF239, ZNF233, EFHC1, ADAMTS1, VPS25, ATP6V0A4, ZBTB25, ANP32B, ICOS, PROKR1, SNN, ERAP1, H4C3,
H4C2, H4C1, H4C6, H4C5, H4C4, H4C12, H4C11, H4C9, H4C8, H4C15, LDHA, H4C14, SLC5A8, POLI, CASP5, H4C13, PPP1R15A, H4C16, COL3A1, NPHS2, SEMA3D, ROCK2, ACSBG1, DLL4, NSMAF,
DEFA3, MRPL12, DAB2, IPO4, CSPP1, BBS2, MARS1, MAPK10, ZNF79, HMBS, IL9, AKIP1, IGF1R, PCSK9, RMDN3, TNFRSF25, CLPS, SH2D3A, PIGR, SERPINA9, NLRC3, PMP2, TWF1, IL6ST, PRG1,
CASP6, DLX6, IER3, CRYZ, G6PC1, H2BC6, H2BC10, DMGDH, CELF4, RD3, NKTR, CTR9, MIR27B, P2RY4, ADGRL4, NLRP4, FKBP4, MAGEC1, CCNC, ANXA6, PAK5, S100A10, CWC15, SBNO2, TTC39A,
SGSH, KLK8, UGCG, SPHK2, FFAR2, SSPN, WDR13, KCNN2, MGST1, SLC34A1, RGS16, MTTP, SLC24A4, H2BC8, DIABLO, SRI, ITGB5, SLC4A1, TCIM, LCP1, XYLT1, ASPG, NXPH1, SLAMF7, ZKSCAN1,
CTNNB1, TRAFD1, PRKCD, UBN1, RAP2B, RASAL2, ZC3H12B, MS4A4A, RHOV, MAP2K6, ILK, NLE1, TOR2A, TXNDC12, GRPR, CACNA1G, ARAF, LRRK1, SYNJ2BP, NRCAM, NFATC4, ADK, HSPA12B, SAR1A, DSG1,
CDK6, ADGRB1, DNAJB9, FLT3LG, DPP9, FOSB, ARF3, MDFI, DBN1, BCL10, HERC2, KSR1, OPTN, DHPS, TMPO, SHE, KIFBP, NAT1, SCN3B, RNF146, RRN3, ZCCHC7, HTR7, CROT, RORC,
TANC2, RGS7, DCD, IZUMO1R, PASD1, TARP, TCF4, WNT5B, CSNK2A1, CUEDC2, PDCL, MMEL1, CCND2, LINGO2, WASH7P, S100G, ZNF202, GGT2P, PAIP1, MT3, SLC17A5, BAG1, NPRL3, PAPOLB, DRD1,
HIF1AN, WASHC1, ABCA8, PRELP, GPC3, AREG, EIF2AK2, SOCS5, RAPGEF4, HSPA9, HCRT, EBF1, RPS19BP1, IGHV4-39, KCNMA1, RNF17, P2RX5, DAGLB, PMP22, HPSE2, ATXN3, WASH6P, EMC3, ARHGEF12, FBL,
APCDD1, SPR, UBA7, SRGAP3, UBE2N, GAS2, NPC1L1, RPL27A, GIPR, RAMP2, MDH1, MRPL58, RIC3, PTPRCAP, TIGIT, BAK1, SDC3, LMAN2, RPS7, DAXX, APEX2, B4GALT6, FAM161A, TRPC7, HAND2,
DCTN1, GIP, P3H1, IQGAP1, ARSH, RNPEP, NLGN1, FCF1, CCN4, HSPG2, COPE, FANCB, APAF1, ADORA1, A1CF, TRIB3, ATP6V1G2, TFAP2A, HOXB2, SMC6, CPA6, CPE, CABIN1, DCP2, DHFR,
FKBP1A, CHAC1, HPRT1, CHCHD4, P2RY10, ZNF675, C1orf174, MED17, PPIP5K1, TPO, PRDM1, CORO1B, LTB4R2, AGO2, CFL1, ARB2A, ATAD2, CLEC1B, IL3RA, PPP1R10, CLEC4G, GSTO1, TPH1, KMT2A, SLC8A2,
FOLH1, AKAP13, FOSL2, RASD1, GLRX3, DAND5, AMT, H2AX, JAM3, PROM2, FLVCR2, ELN, RAF1, RAMP3, FABP7, CAMKV, MBD5, COG8, NCF4, ZFTRAF1, PISD, BACH1, IGLV7-43, FLNC, NFU1,
FMN1, CA1
